Organism: Arabidopsis thaliana
Source: Gene Ontology annotations
Aspect: biological process
Evidence codes: IBA biological aspect of ancestor; IEA electronic annotation; IMP mutant phenotype; IPI physical interaction

Genes annotated directly (8):
- AT2G03500 (Homeodomain-like superfamily protein): acts upstream of or within, IPI with FT PMID:25132385 | involved in, IBA
- AT3G02890 (RING/FYVE/PHD zinc finger superfamily protein): acts upstream of or within, IMP PMID:33277495 | involved in, IEA; IBA
- AT4G11560 (bromo-adjacent homology (BAH) domain-containing protein): acts upstream of or within, IMP PMID:33277495
- AT5G16680 (RING/FYVE/PHD zinc finger superfamily protein): acts upstream of or within, IMP PMID:33277495 | involved in, IEA; IBA
- AT5G61090 (Polynucleotidyl transferase, ribonuclease H-like superfamily protein): involved in, IEA; IBA
- AT5G61110 (zinc ion binding protein): involved in, IBA
- AT5G61120 (zinc ion-binding protein): involved in, IEA; IBA
- CPL2 (carboxyl-terminal domain (ctd) phosphatase-like 2): acts upstream of or within, IMP PMID:33277495

Genes annotated directly: involved in, IEA (4):
AT4G17850, AT5G08005, AT5G61100, AT1G43770

GO term: negative regulation of transcription elongation by RNA polymerase II
Any process that stops, prevents, or reduces the frequency, rate or extent of transcription elongation, the extension of an RNA molecule after transcription initiation and promoter clearance by the addition of ribonucleotides, catalyzed by RNA polymerase II.
Identifier: GO:0034244
Synonyms: negative regulation of RNA elongation from RNA polymerase II promoter; negative regulation of transcription elongation from RNA polymerase II promoter
Parent terms: is a negative regulation of DNA-templated transcription, elongation; is a regulation of transcription elongation by RNA polymerase II
Regulates: negatively regulates transcription elongation by RNA polymerase II
